negative regulation of cellular response to testosterone stimulus
Mus musculus, Gene Ontology annotations

Any process that stops, prevents or reduces the frequency, rate or extent of cellular response to testosterone stimulus.

Identifier: GO:2000655
Parent terms: is a negative regulation of cellular process; is a negative regulation of response to stimulus; is a regulation of cellular response to testosterone stimulus
Regulates: negatively regulates cellular response to testosterone stimulus
Aspect: biological process
Evidence codes: IEA electronic annotation; ISO sequence orthology

Genes annotated directly (1):
- Sirt1 (sirtuin 1): involved in, IEA; ISO
